Organism: Homo sapiens
Source: Gene Ontology annotations
Aspect: biological process
Evidence codes: NAS non-traceable author statement

Genes annotated directly (1):
- CSF1 (colony stimulating factor 1): involved in, NAS PMID:18566389

Further genes annotated to more specific terms (34):
- ABCA1 (ATP binding cassette subfamily A member 1)
- ABCA5 (ATP binding cassette subfamily A member 5)
- ABCG1 (ATP binding cassette subfamily G member 1)
- ADIPOQ (adiponectin, C1Q and collagen domain containing)
- AGT (angiotensinogen)
- AGTR1 (angiotensin II receptor type 1)
- ALOX15B (arachidonate 15-lipoxygenase type B)
- APOB (apolipoprotein B)
- CD36 (CD36 molecule (CD36 blood group))
- CETP (cholesteryl ester transfer protein)
- CRP (C-reactive protein)
- CSF2 (colony stimulating factor 2)
- IL18 (interleukin 18)
- IL1B (interleukin 1 beta)
- ITGAV (integrin subunit alpha V)
- ITGB3 (integrin subunit beta 3)
- LPL (lipoprotein lipase)
- MAPK9 (mitogen-activated protein kinase 9)
- MIR130B (microRNA 130b)
- MIR185 (microRNA 185)
- MSR1 (macrophage scavenger receptor 1)
- NFKB1 (nuclear factor kappa B subunit 1)
- NFKBIA (NFKB inhibitor alpha)
- NR1H2 (nuclear receptor subfamily 1 group H member 2)
- NR1H3 (nuclear receptor subfamily 1 group H member 3)
- PF4 (platelet factor 4)
- PLA2G10 (phospholipase A2 group X)
- PLA2G2A (phospholipase A2 group IIA)
- PLA2G3 (phospholipase A2 group III)
- PLA2G5 (phospholipase A2 group V)
- PPARA (peroxisome proliferator activated receptor alpha)
- PPARG (peroxisome proliferator activated receptor gamma)
- PRKCH (protein kinase C eta)
- TNF (tumor necrosis factor)

GO term: regulation of macrophage derived foam cell differentiation
Any process that modulates the rate, frequency or extent of macrophage derived foam cell differentiation. Macrophage derived foam cell differentiation is the process in which a macrophage acquires the specialized features of a foam cell. A foam cell is a type of cell containing lipids in small vacuoles and typically seen in atherosclerotic lesions, as well as other conditions.
Identifier: GO:0010743
Parent terms: is a regulation of cell differentiation
Regulates: regulates macrophage derived foam cell differentiation
Child terms with annotated genes: positive regulation of macrophage derived foam cell differentiation (21); negative regulation of macrophage derived foam cell differentiation (14)
